microRNA set: AGGCAUC
Species: Gallus gallus
Database: miEAA, miRBase Seed family mature

microRNAs (1):
gga-miR-456-5p
